# negative regulation of ribosome biogenesis

Organism: Homo sapiens
Source: miEAA, miRPathDB GO Biological process mature

microRNAs (1):
- hsa-miR-652-5p
